# alveolar macrophage (part 3 of 3)

Organism: Sus scrofa
Source: TISSUES (Jensen lab), experiments channel; confidence from 1 to 5
Aspect: BrendaTissueOBO

Macrophage found in lung and that can be obtained by lung lavage, responsible for clearance of inhaled particles and lung surfactant. Metabolism slightly different from peritoneal macrophages (more oxidative metabolism), often have multivesicular bodies that may represent residual undigested lung surfactant.

Genes annotated directly: confidence 1, Array, continued:
ARHGAP39 RNFT2 COL22A1 SPINT2 RABL6 XPNPEP1 TRAT1 SRPX SETX BLTP3A CHCHD4 MIR23B NOC3L SIGIRR TRIM26 PERM1 WWP1 MXD1 EMSY TSPAN13 HBS1L APOA4 PARL FAM53C TTC7A
EXO5 ELL HHAT RNF150 HDAC7 PHTF2 FJX1 PLIN2 COG4 CTDNEP1 ACBD5 BANK1 CXXC1 ASPH ZMYM5 MIR1224 MCEE R3HCC1L VCAN ATAD2 CDK13 IFNAR2 JAK2 SAP130 FBXO22
PRKCA PLTP SOX17 FKBP15 NCOA7 EIF1AD ASB7 SCAND1 MID1IP1 INHA DNAJC21 DOP1A CHI3L1 ANKRD9 MKKS F8 COL5A1 NR1D2 CARD19 COMMD3 F1RNZ2_PIG RPS7 PXMP4 XRN2 MIR23A
RNF111 NDUFAF1 TTLL1 TOMM7 SNORC TMEM167B SRSF4 DNAJB2 VPS33A CHMP4B PPP1R3D PNOC ATG3 ADSL GGNBP2 LTBR MITD1 SLC19A2 NRROS VWA5B2 TTF2 HECTD1 KIF13B SLC35A2 CCL4
SLC25A11 KANSL3 RPS8 DTNBP1 HSD17B10 AGPAT5 TIMP1 MBD5 C3H2orf42 ZNF134 ELF2 ERLIN2 F1S4M2_PIG RNF135 BAIAP2 TRIT1 NCEH1 WDR48 UFL1 JADE2 XPOT FAM8A1 SLC75A1 CLK1 CEP95
HCST SDF2 RIC1 SPG7 RARA RGS16 EMG1 TIMCC CPT1B RENBP PLA2G7 CDK5RAP3 EFL1 SPTLC1 ADAR TESK2 PYURF GART U2AF1L4 LOC100514282 PUS1 PARP11 MAD2L1 TTC28 TP53
MTMR7 XPO7 RASSF1 POC1B CTDSPL AQP5 CLASP2 ARPC1A FOXP3 ATG4C DELE1 ITGB1BP1 DNAJC7 MMS22L MED14 HLTF IPO11 ZNF445 POP7 LRRC58 ACKR2 ARIH2 A0A287ATV8_PIG RPS6KB1 PCK1
RTL6 BCOR NHLRC2 ST8SIA1 RNF170 GAS2L3 RPA3 INTS7 WDFY3 TCEANC KLF9 SUSD6 TM4SF19 MPPED2 ADAM28 VNN2 VPS41 COX7C BLTP1 ATP5MC3 KLHL22 NKTR SMPD4 PIGO VPS37A
NACC1 ERI1 IQSEC1 NAA10 CNIH1 MRAS BRPF1 LOC100518170 MTHFR PAFAH1B2 EIF4E2 SUN1 DET1 LOC100515534 MRPS34 CENPI ME2 LOC100154179 PISD NOL3 GTPBP4 MKRN1 ASPNAT RPS6KC1 TMUB1
ANAPC1 SERINC3 FCHSD2 CYB5R1 CLEC12A SECISBP2L PHF19 ADGRL1 RASGRP1 TIA1 DUSP12 LZTFL1 LOC100624086 ANKRD60 USP8 TUT7 AFF2 STXBP3 MTFR1L LOC102165849 WBP11 ANAPC15 SYNJ1 SLCO3A1 GAPVD1
TMED3 PEPD LMO4-2 NXT2 HSF4 DDX21 FIP1L1 PSMD1 RANBP9 BLZF1 FABP5 A0A286ZS34_PIG TIAL1 HAMP CCDC71L MED12L GGT1 KAT2A DUSP18 BAIAP2L2 TRANK1 BLNK ITK TRIAP1 SART3
DPYD ECHDC1 DMXL1 DCAF10 NSL1 NOP53 HK1 MTREX PARVG TUBG2 MAPK4 ADGRG3 BIN1 RNPEPL1 ZC3H15 ABHD6 TMEM263 WDR26 USB1 CTSO GRAMD1A TNFRSF17 RAB6A SPRY2 EPC2
MPPE1 PARP16 RBM17 BFAR OSTF1 BCLAF3 PLXNB3 HGSNAT LRRC40 PAEP ESCO1 SPRYD7 CRY1 ARHGAP21 UROS PADI2 KLHDC7B SP2 TNS3 CCL5 ENTR1 RGL2 ADGB RYBP VDR
SHC1 RABGGTA TAL1 BCAT1 SCARB1 RBM7 POGK PARP2 AP4S1 CD8A PAN3 LOC100517649 DHX32 KIAA1671 IRAG2 LRRC57 EGFR MIR29C TMEM47 PLS3 IGSF6 KIFBP PLD4 STK38 TAOK2
GLCE NYAP2 TRIM25 GLRX3 HYI ATP6V1G3 VPS39 ZNF329 MLXIP PCSK1N MED15 RPRD1B ATP2B3 PAX2 ZBTB43 RNASE1 TNKS SRPK1 TMC7 MSL2 CNNM4 DUSP5 ENOPH1 MYO9A APPL2
ATP5MF ADH5 DBT ATP5F1E ST7L TBCB CSPP1 ARID1B MBNL2 TRIM39 OSGEP PRRT1 SEC23A MTSS2 ABLIM1 TNFAIP8 PGP ADAMTS13 MRPL47 LOC106504189 SOX13 TMEM248 KIF7 NOM1 LIAS
MED10 SDC3 PFKFB4 SLC61A1 BBC3 SLC41A2 TNIP1 STOX2 BOC ASPDH SKIC2 LOC100620521 GMNN RIC8B PACSIN2 PI4KB MPLKIP PTPRA MXD4 CDK18 ADCK1 FAM76A PM20D2 SCARA3 NNAT
USP40 TM4SF20 MRPL46 MAPK6 MIR383 CCNC LAPTM4B SS18L2 SLC38A12 RHOF SRSF9 PPIL1 TRIM27 PARP14 HERC4 BOLA1 SF3B6 PLK3 GSK3A ZMYM2 RGL1 SNTB2 UBL5 HNRNPLL IFFO1
PLEKHA8 CLNS1A SNX19 SOCS6 LRRCC1 SLC37A4 C20orf27 LMBRD1 DISP1 MAP1LC3B CILK1 RNF44 IFT172 BRIX1 K7GRN6_PIG HAUS6 HS6ST1 DYNC1LI2 ATP10A ALDH9A1 LHFPL4 NUDT21 SRBD1 PPTC7 K7GSB8_PIG
ST6GALNAC2 GSKIP DYNLL1 NHERF1 EEF1AKMT3 MNDA RAP1GDS1 CYTH2 CNOT7 EXOSC4 DCLRE1A RLIM MIMS2 SH3PXD2B SULT4A1 PEDS1 SLC25A29 PLEKHG2 SNX16 IL6ST APEX2 SHISA5 FAR2 POPDC2 TRAPPC13
TMEM62 RNF7 ZNF518B PHKA1 MIR185 RPP21 BAG5 ANAPC5 RBBP7 VPS53 EIF4ENIF1 UBXN7 N4BP2 UBR2 LHX2 KANK4 OSBPL7 CWF19L2 ssc-miR-1249 SMG7 SLC25A16 PDXK NUDCD3 PRR30 COPS4
ADCY9 SMARCC2 TGFB1 CIAO2B MIR105-1 STAMBPL1 BLVRA TMCC1 STXBP1 KANSL1 A0A287B8J8_PIG JUP CACNG8 NCBP3 NAV3 DCTD LACC1 ABHD13 NAP1L1 SPOPL DEF8 MYSM1 TMEM140 WDR20 CFAP97
RNF122 SLC35E3 FOXJ3 KCNMB1 MMS19 PPCS POLR3A ACP5 MRRF CASP9 UBFD1 BOD1L1 ZBP1 PFAS SRXN1 PANX1 MINPP1 ABCF1 LYZL6 RILPL1 ZFYVE26 FNDC3A KDM5B TP53BP1 SELENOS
GGA1 NCBP2 TOPORS CDKN2A TRAPPC2L ILDR1 FAM114A2 RPL35 UBE2Q1 ATAD2B ZNF292 SRP68 COQ9 OGFOD1 HYCC1 NDUFB6 ATP10D SEC14L1 CENPK DDR1 FITM2 AREL1 MIR935 GSS MYC
NDUFB5 DENND10 POLDIP3 TBC1D20 PLEKHM2 DNAJC14 AKIRIN2 SAV1 CCSER2 TTC31 B3GNT5 TXLNG TNRC6A EEIG2 TFPT SDF4 NOL11 NDUFS7 BTG1 LOC100736566 MON1A MRPL13 DMTF1 MTHFD2 RNF144A
SPG11 CDCA7L IDS MTERF3 DAZAP1 SLC25A38 MGST3 HDAC4 UBA5 SRGAP1 PEX6 AMOTL1 LIN37 RNASEH2B HINT1 VBP1 FUNDC1 DALRD3 TCP1 DNMT3B UBXN2B FAM168A TBCK ABHD3 NTN1
GMDS LGALS7 RBM42 MARF1 SUPT20H CCDC107 AAMP PHLDA1 MBTD1 MTMR1 GALNT11 EFCAB14 PABIR2 EIF2B2 ELN SUPT6H KCTD1 TDG VHL MCCC2 KCTD6 PNPO RNF10 SERPINB1 SMC4
SSR1 EPHX1 LDB1 ADA SYK RING1 MSL1 SOCS4 SECISBP2 AMIGO3 FCSK TRAF5 TMEM192 RBCK1 CHORDC1 ZNF217 ITIH3 AHI1 TADA1 ZNF148 TMEM255A ZNF385A FAR1 FAM13A USP19
TBC1D16 ATF2 KYAT3 CDC25B PCSK5 SDE2 PCM1 GTF3C1 TADA3 MAN1C1 RETREG3 TMEM65 ZNF280B UBE3C PTPN13 LIMS2 ZFYVE21 VIPAS39 SYNPO2L RPL14 MROH1 PPP4R3A LCLAT1 LOC100624226 UCP3
UNC119 CENATAC ASIC1 RRM2 GATC CORO6 RPL27A USP34 ERFE VEZF1 GCLM MAN2A2 SNX3 CABLES1 COL6A1 ZNF436 BICD2 PMPCB IFI35 TTC7B CCDC59 HPS3 CBR4 CCT7 STRN4
TMEM237 NUBP1 RANGAP1 CD72 ENG PWWP3A IFI44 TMED4 PDE6D SLC25A20 TWSG1 AGL SMIM15 ZBTB7B EP400 SSR4 NIT2 AAR2 SYNE2 MFSD6 SPPL2A C1orf198 COG5 BMP6 NPRL3
ZFP30 FAM3C TIPE2 ZNF674 TRAF3 DNAJB14 CCNK RFTN1 CD109 EXOSC8 RASAL2 FRG1 NAMPT LOC100515551 MFNG ADGRG6 KDM4A ETS1 RTL1 HDDC3 ELOB BCAS3 PLEKHH1 PATZ1 PNPLA8
ARRB1 RTF2 WDR76 ARAP1 GLO1 MTM1 DAAM2 TET1 ATPAF2 RNF41 HNRNPA2B1 STIP1 TSTD2 MIF4GD SFMBT2 BID CNOT2 UTP14A TMEM222 GOLGA5 HERC6 LRRIQ4 DDX10 UBXN2A INTS4
PLPP5 FBXO30 SDAD1 ITGA5 CDKL5 TANGO2 ACY1 CD2AP EN2 MGMT TMEM43 CARF PTGES CCT6A P3H1 RAN ZC3H12C CUL4B CDK19 DROSHA SELENOP RRBP1 FBXO33 CRTC2 ITGB5
TASOR RAB30 WDR37 MIR370 PPP1R12B PDCL3 GTF2A1 CYB5A MAPKAPK5 C8orf82 BCAT2 UQCC2 CLPTM1L TRAF7 CNOT3 CIAO1 MIR7-2 ZNF740 NDUFV3 KDM2A SFXN3 COMT ZBTB33 RBM48 CYGB
P4HA3 CREB3 SLAMF7 ATIC DERL1 ATE1 SLC9A9 CCHCR1 METTL1 RHBDD1 UMPS ZDHHC17 TAF15 OCRL UBXN4 ZCCHC14 GARS1 SEPTIN2 CCDC69 F1RW79_PIG TTBK1 CEP85 B3GLCT TBC1D13 ATP6V0A4
CIZ1 IPO13 MRPL53 TOR1AIP2 SLC33A1 TMEM41A RAB35 SARS1 KCNE5 RPL39 CLPX ATG9A TMEM106B RGS2 G2E3 SLC4A7 C9orf72 UBP1 PRRT3 ORAI2 CITED2 GPAA1 GOLGA4 UNC5B ADAMTSL4
ADCY5 RNF125 TFB1M C7orf25 ZNF618 OBI1 MTCP1 UTP11 RAD21 GOPC LOC110258620 MLH1 UBE2N AMOT WDR12 PTRH1 FXR1 PARN PSPC1 LOC100152566 MED17 RBL1 UTP3 SLC66A3 CHST15
COPS2 MSH4 RB1 RIPK2 AMZ2 POU2AF1 KLHL29 SPTAN1 PES1 XRCC6 RAPGEF2 PGS1 HEXIM1 C8orf37 SLC2A13 ANKRD50 RELT GAMT FCF1 HNRNPD MIR27A TOMM40 DEPDC5 ZFC3H1 NCKAP1
LOC100156664 IMP4 BDH2 DHDDS ZFYVE1 MIR182 CDKN2B ZNF142 CDC7 KALRN C1QTNF6 REST IDH3A TMBIM1 TOP1 ATF3 BRICD5 DCLRE1B REXO2 RAB3D SLC35B3 SENP5 ORC6 TSEN15 SP110
NAPG RPLP1 FAXC GNB2 PIGC TMEM268 HYCC2 COL6A2 CTBP2 PCOLCE DUSP2 VPS11 GTPBP1 RELL1 DDX56 SRPRB TCF25 SOS1 H2AZ1 LOC106506400 COG2 PSKH1 COQ4 SAP30L KLF7
RPL32 PRDX3 IPO8 TNFRSF1A PEBP1 CRB2 TMX3 GPRIN1 POLR2C UNC13D OSTC MBTPS2 GIGYF2 MADCAM1 ATOSB HAS1 ING4 ZDHHC16 ACAA2 ZGPAT CD3E CSRP2 ANAPC2 CKAP2L PIGA
FBXW11 BSDC1 ACIN1 SLC31A2 RNF123 PPM1M MRC2 CDK10 VCF1 CLK2 SMAD2 SPRED1 CCNG2 SUFU TBC1D10A AKT1S1 JADE1 PSIP1 IL17F LRRC8A NOL6 HSPE1 PARP1 TLE3 MIR181A-1
ADAMTS6 SLC12A7 GBE1 HEATR5A MTPAP ALAS1 RANBP1 ZC3H14 EDEM3 YPEL1 LOC100737265 PSMC1 NUBPL NICN1 NTAQ1 MAP2K4 BCKDK YIPF1 SCLY NFS1 ZBTB44 AOPEP CASC3 TMCC3 MIR195
GTF3C6 CIDEB CD300C PSME2 TMUB2 AP5Z1 FAM199X

Genes annotated directly: confidence 2, Array (1320):
A0A287BDP1_PIG, A0A287BRI2_PIG, A0A5G2QBT0_PIG, A0A5G2QCF0_PIG, A0A5G2QKX6_PIG, A0A5G2QSM7_PIG, A2M, ABCB10, ABCB7, ABCE1, ABHD12, ABHD16A, ABHD2, ABI1, ABR, ACER3, ACKR4, ACLY, ACO1, ACO2, ACOX1, ACP2, ACSL4, ACSS1, ACTG1,
ACTN1, ACTN4, ACTR10, ACTR1A, ACTR1B, ACTR3, ADAM9, ADD3, ADGRE5, ADGRL2, ADIPOR2, ADNP, AGA, AGFG1, AGPAT1, AGPAT3, AHNAK, AHR, AIDA, AIF1, AIFM2, AIMP1, AKAP13, AKR1A1, ALCAM,
ALOX5, ALOX5AP, ANAPC16, ANG, ANKIB1, ANKLE2, ANKRD13A, ANKRD17, ANKRD44, ANPEP, ANTXR2, ANXA1, ANXA11, ANXA7, AOAH, AP1G1, AP3M1, AP3M2, APEX1, APH1A, APLP2, APOE, ARCN1, ARF1, ARF6,
ARFGAP3, ARFGEF2, ARG2, ARHGAP31, ARHGAP35, ARHGEF2, ARID2, ARL6IP1, ARL6IP6, ARL8B, ARPC1B, ARPC4, ARPC5, ARRDC4, ARSA, ARVCF, ASAH1, ASB6, ASXL2, ATAD1, ATAT1, ATF4, ATF6, ATF6B, ATF7IP,
ATG4A, ATG5, ATG7, ATP11B, ATP11C, ATP13A3, ATP1A1, ATP1B1, ATP1B3, ATP2A3, ATP2B1, ATP5F1A, ATP5F1B, ATP5IF1, ATP5MC2, ATP5PB, ATP6AP2, ATP6V0C, ATP6V0D1, ATP6V0E1, ATP6V1A, ATP6V1B2, ATP6V1E1, ATP7A, ATP8,
ATP8B4, ATRAID, ATRN, ATRX, ATXN1, ATXN2, ATXN3, B4GALT1, B4GALT5, B4GAT1, BACH1, BAG3, BASP1, BAZ1A, BAZ1B, BAZ2B, BBX, BCL2L11, BCL7C, BCLAF1, BHLHE40, BHLHE41, BIRC6, BMPR2, BNIP3,
BNIP3L, BPNT1, BPNT2, BRD2, BRD4, BRI3BP, BRK1, BSG, BUB3, BYSL, BZW1, C11orf54, C16orf72, C1GALT1, C1QA, C1QC, C2, C5orf51, CACUL1, CALCRL, CAP1, CAPG, CAPN2, CAPN3, CAPZA1,
CAPZA2, CAPZB, CAV1, CBL, CBX3, CCAR1, CCDC186, CCDC25, CCDC88A, CCDC93, CCL24, CCNG1, CCNH, CCNI, CCNT2, CCNY, CCPG1, CCR1, CCRL2, CCT4, CCT8, CD164, CD2, CD200R1, CD302,
CD36, CD37, CD44, CD48, CD58, CD68, CD69, CD83, CD86, CDC26, CDC27, CDC42, CDC42BPA, CDC42EP3, CDC42SE1, CDC45, CDC73, CDIPT, CDK14, CDK4, CDS2, CEBPD, CEBPZ, CELF2, CERS2,
CETN2, CFLAR, CHD8, CHIC2, CHMP4A, CHMP5, CHP1, CHPT1, CHST3, CLDND1, CLEC2B, CLEC2D, CLINT1, CLOCK, CLPTM1, CLTC, CMPK1, CNDP2, CNGB1, CNIH4, CNOT1, CNOT11, CNOT6L, CNOT9, CNTF,
COL6A3, COPA, COPG1, COPG2, COPZ1, CORO1C, COX4I1, COX5A, COX6A1, COX7A2L, CPNE1, CPNE3, CPSF3, CREB3L2, CREBRF, CREG1, CREM, CRKL, CRLF3, CSDE1, CSF2RB, CSGALNACT2, CSNK2A1, CSNK2A2, CST3,
CTNNB1, CTRC, CTSA, CTSB, CTSC, CTSL, CTSS, CTSZ, CUEDC2, CUL1, CUL3, CXCL16, CXCR4, CXorf21, CYB5B, CYBRD1, CYFIP2, CYLD, CYP4V2, CYRIB, CYTH1, CYTH4, DAB2, DAD1, DAZAP2,
DBNDD2, DCAF7, DCP1A, DCSTAMP, DCTN4, DCTPP1, DCUN1D3, DDIT3, DDOST, DDX17, DDX6, DECR1, DEDD, DEGS1, DEK, DENND2D, DENND4A, DENND5A, DESI1, DGCR2, DHRS3, DHRS7, DIAPH2, DIMT1, DIXDC1,
DKC1, DMXL2, DNAI3, DNAJA1, DNAJA2, DNAJC1, DNAJC10, DNAJC3, DNAJC8, DNASE1L1, DOCK10, DOCK11, DOCK2, DPAGT1, DPCD, DPM1, DPP7, DPY30, DPYSL2, DR1, DRAM1, DRAM2, DTD1, DTNB, DUOX1,
DUOXA2, DYNLRB1, DYNLT1, DYNLT3, DYRK1A, ECE2, ECI2, ECM1, ECPAS, EEF1B2, EFR3A, EGR2, EI24, EIF1, EIF2A, EIF3A, EIF3H, EIF3K, EIF3L, EIF4A1, EIF4A2, EIF4E, EIF4EBP1, EIF4EBP2, EIF4G1,
EIF4G3, EIF5, EIF5A, EIF6, ELF1, ELOA, ELOVL5, EMC4, EMILIN2, EML4, EMP3, ENO1, ENPP4, ENTPD1, ENTPD7, EPAS1, EPB41L2, EPRS1, EPS15, EPS8, ERAL1, ERC1, ERCC3, ERG, ERGIC2,
ERLEC1, ERP44, ESD, ETV6, EVI2B, EWSR1, EXOC1, EXOC2, EXOC4, EXOC6B, EXOSC7, EXT1, EYA3, EZR, F11R, F1STV2_PIG, FAM120A, FBP1, FBXL20, FBXL5, FBXO21, FBXO8, FCER1G, FCGR1A, FCGR2B,
FCGRT, FCN1, FDFT1, FEM1B, FGD4, FGR, FH, FHIP2A, FHL1, FKBP5, FLOT1, FLT1, FN1, FNDC3B, FOXK2, FOXN2, FOXN3, FOXO3, FRMD4A, FRS2, FRYL, FUBP1, FUCA1, FUCA2, FURIN,
FUT8, FXYD6, FYCO1, FYN, FZD4, G3BP1, GAA, GABARAP, GABBR1, GALK2, GALNT1, GALNT10, GANAB, GATAD2B, GBA1, GDI2, GFPT1, GGN, GGTA1, GHITM, GHSR, GIMAP6, GIT2, GJA1, GK,
GLA, GLG1, GLIPR1, GLIPR2, GLT8D1, GLTP, GLUD1, GLUL, GLYR1, GM2A, GMFB, GMFG, GNAI2, GNB5, GNG10, GNG2, GNPTAB, GOLGA7, GOLPH3L, GOSR1, GOT2, GPAT4, GPCPD1, GPD2, GPR137B,
GPR82, GRB2, GRK3, GSK3B, GSR, GTF2A2, GUCY1B1, GYG1, GYS1, H1-3, H2AC21, H3-3A, HACD2, HACD3, HADH, HCK, HDAC1, HERC2, HEXA, HHEX, HIP1, HK3, HMBOX1, HMGN4, HMOX1,
HNMT, HNRNPA1, HNRNPC, HNRNPF, HNRNPK, HNRNPL, HNRNPUL1, HOOK3, HRH1, HSD17B12, HSD17B4, HSD17B8, HSP90AA1, HSP90AB1, HSP90B1, HSPA5, HSPD1, HSPH1, HUWE1, HVCN1, ID2, IDE, IDH2, IDH3G, IFI30,
IFIT5, IFNGR1, IFRD1, IGBP1, IGF2, IGF2R, IKZF2, IKZF3, IL1A, IL2RG, IL4R, ILRUN, INO80D, INPP4A, INPP5F, INSIG1, INTS12, IPO5, IQGAP1, IRAK4, IST1, ITGA4, ITGAL, ITGB1, ITIH5,
ITM2C, ITPA, ITPR2, ITSN2, JMJD1C, JOSD1, JPT1, JTB, K7GNK3_PIG, KARS1, KCMF1, KCTD12, KDM6A, KIF5B, KLF4, KLF5, KLF6, KLHL9, KMO, KMT2A, KMT2E, KPNB1, KRTCAP2, KYNU, LAMB1,
LAMP1, LAMTOR3, LAMTOR5, LANCL2, LAPTM4A, LARP1, LARP4B, LCN2, LCP2, LDHB, LENG8, LGALS8, LGALS9, LGALSL, LIMA1, LIMS1, LIN7C, LIPA, LIX1L, LMAN1, LMBRD2, LOC100127131, LOC100154071, LOC100158121-2, LOC100511639,
LOC100512873, LOC100516039, LOC100517166, LOC100519675, LOC100520753, LOC100522887, LOC100620339, LOC100621389-5, LOC100624648, LOC100624650, LOC102158693, LOC102161654, LOC102164863, LOC102165761, LOC110255360, LONP2, LONRF3, LPGAT1, LRCH4, LRP10, LRPAP1, LRRK2, LTA4H, LY6G5B, LY75,
LYN, LYPLA1, LYST, M6PR, MACF1, MADD, MAGT1, MANEA, MAP3K1, MAP3K2, MAPK1, MAPK14, MAPK1IP1L, MAPKAPK3, MAPRE1, MAPRE2, MAX, MBD2, MBNL1, MBNL3, MCL1, MCM2, MCMBP, MDH1, MEA1,
MEAF6, MED12, MED13, MED13L, MED28, MED6, MEF2A, MEF2D, MERTK, MESD, METAP2, MEX3C, MGA, MICAL2, MICU2, MIEN1, MIR328, MITF, MKLN1, MKNK1, MLEC, MLLT10, MMADHC, MORC3, MORF4L1,
MOSPD2, MRPL17, MRPL49, MRPS10, MRTFB, MSL3, MSMO1, MTCH1, MTCL2, MTDH, MTR, MX1, MX2, MYADM, MYD88, MYH11, MYL12A, MYO1D, MYO1G, MYO5A, MYOF, NAA25, NAA50, NABP1, NACA,
NAGA, NARS1, NBR1, NCF1, NCF2, NCK1, NCK2, NCKAP1L, NCOA1, NCOA2, NCOA3, NCOA4, NCOA6, NCSTN, ND3, ND4L, NDFIP2, NDRG1, NDUFA12, NDUFB8, NDUFS4, NDUFV2, NECAP2, NELFCD, NF1,
NFE2L1, NFE2L2, NFKBIZ, NIBAN1, NIPSNAP3A, NISCH, NKG7, NKRF, NME1, NMT1, NOL4L, NOP58, NOTCH2, NPC1, NPC2, NPTN, NR2C2, NRAS, NRP1, NSD3, NT5C2, NUCKS1, NUDT3, NUDT7, NUFIP2,
NXF1, OAS1, OAS2, OAT, OGA, OGFRL1, OLA1, OLFM1, OLR1, OPTN, OSTM1, OTUD5, OXA1L, OXR1, OXSR1, P2RY14, P4HA1, PABPC1, PABPN1, PAFAH1B1, PAG1, PAK1, PAPOLA, PARG, PARM1,
PBX2, PCBP1, PCBP2, PCCB, PCLAF, PCMTD1, PCNA, PCYOX1, PCYT1A, PDCD1LG2, PDCD6IP, PDE8A, PDHA1, PDIA3, PDIA4, PDIA6, PDZD8, PEA15, PEAK1, PEMT, PEX19, PFKFB3, PFKL, PFKP, PFN1,
PGAM1, PGAP1, PGD, PGM2, PGRMC2, PHF11, PHF20L1, PHIP, PHYH, PI4K2A, PI4KA, PIAS1, PICALM, PIGB, PIGT, PIK3AP1, PIK3C2A, PIK3C3, PIK3R1, PIP4K2A, PIP5K1A, PITPNB, PKM, PLAC9, PLCL1,
PLD3, PLEKHB2, PLIN1, PLP2, PNP, PNRC1, PNRC2, POFUT4, POLR2A, POLR2F, PON1, PON2, POU2F1, PPA1, PPARD, PPIA, PPIB, PPIL2, PPIL3, PPM1A, PPM1B, PPP1CB, PPP1CC, PPP1R12A, PPP1R2,
PPP2R1A, PPP2R1B, PPP3CA, PPP3CB, PPP4R3B, PPP6C, PPP6R1, PPT2, PRCP, PRDM2, PRDX1, PREX1, PRKAG1, PRKAR2A, PRKCQ, PRKD3, PRMT5, PRNP, PRORP, PRP4K, PRPF40A, PRPF8, PRPS2, PRR13, PRRC2A,
PRRC2C, PRRX2, PSEN1, PSENEN, PSMA4, PSMB1, PSMB4, PSMB6, PSME1, PSME3, PTBP3, PTDSS1, PTEN, PTGR1, PTP4A1, PTPN11, PTPN12, PTPRK, PUM2, PXK, PYGL, QDPR, QKI, QRICH1, QTMAN,
R3HDM2, RAB14, RAB1A, RAB31, RAB5A, RAB7A, RACK1, RAD23B, RAE1, RALBP1, RALGAPB, RAMP2, RAPGEF1, RASSF2, RASSF4, RB1CC1, RBL2, RBM39, RBM47, RBMS1, RBMX, RC3H1, RCC2, RCSD1, RDX,
REPS1, RFC2, RFLNA, RFX7, RGCC, RGPD4, RGS4, RHBDD2, RHBDF2, RHOH, RHOQ, RIGI, RIN3, RIOK3, RMDN1, RNF13, RNF146, RNF149, RNF19A, RNF2, RNF38, RNF4, RNPS1, ROMO1, RPL10A,
RPL12, RPL19, RPL34, RPL36AL, RPL5, RPL6, RPL8, RPN1, RPRD2, RPS12, RPS24, RPS27, RPS5, RPS6, RPS6KA1, RPS6KA3, RPSA, RRAGA, RSC1A1, RSPRY1, RTN3, RUBCN, S100A11, S100A12, SAP18,
SAR1A, SARAF, SARM1, SAT1, SCAMP2, SCAMP3, SCARB2, SCART1, SCIMP, SCIN, SCPEP1, SDC2, SDHA, SEC11A, SEC24B, SEC24D, SEC31A, SEC62, SEC63, SELENOF, SEMA7A, SEPTIN11, SEPTIN5, SEPTIN7, SERINC1,
SERP1, SERTAD2, SESN3, SET, SETD3, SETDB2, SF3A1, SF3A3, SF3B1, SF3B3, SFT2D1, SGPL1, SGPP1, SGSH, SH2B3, SH2D1B, SH3BGRL, SH3BP2, SH3GLB1, SH3KBP1, SHOC2, SHTN1, SLA-11, SLA-6, SLA-DMB,
SLAIN2, SLAMF6, SLC11A1, SLC16A10, SLC16A6, SLC1A3, SLC1A5, SLC25A17, SLC25A43, SLC25A44, SLC29A1, SLC2A12, SLC2A5, SLC30A1, SLC30A6, SLC30A9, SLC33A2, SLC35G1, SLC38A2, SLC38A9, SLC39A9, SLC3A2, SLC6A6, SLC8A1, SLC9A6,
SLCO2B1, SLK, SMAD4, SMAP2, SMARCA2, SMARCA5, SMC3, SMIM11, SMPD1, SMPDL3A, SMPDL3B, SNAP23, SNU13, SNX10, SNX17, SNX27, SNX30, SOD1, SOD2, SORT1, SOS2, SP1, SPAST, SPATS2L, SPCS2,
SPI1, SPNS1, SPP1, SPTLC2, SQLE, SQOR, SREBF2, SRF, SRGAP2, SRI, SRPRA, SRRM2, SRSF1, SRSF2, SRSF3, SRSF7, SSB, ssc-miR-150, ssc-miR-202-5p, ssc-miR-499-5p, SSR3, ST13, ST3GAL3, ST6GAL1, STAB1,
STAG2, STAM2, STAT1, STAT2, STAT3, STAT5A, STAU1, STIM1, STK17B, STOM, STRN, STT3A, STX11, STX16-NPEPL1, STX5, STX7, SUCLG1, SULF1, SUMO2, SURF4, SUZ12, SVIL, SYAP1, SYNCRIP, SYNJ2BP,
TAB2, TAB3, TACC1, TAF1, TAF2, TAF9B, TAGLN2, TANC2, TAOK1, TAOK3, TAP1, TAX1BP1, TBC1D2, TBC1D5, TBCD, TBL1XR1, TCF7L2, TCTN1, TENT5A, TENT5C, TEP1, TET2, TEX264, TFEC, TFG,
TFRC, TGFBR1, TGFBR2, THBS1, THEMIS2, THOC2, THRAP3, TIMP2, TIPARP, TKT, TLK1, TLR8, TM6SF1, TM9SF2, TM9SF3, TM9SF4, TMED10, TMED2, TMEM154, TMEM254, TMEM45A, TMEM70, TMEM9B, TMOD3, TMX4,
TNFAIP3, TNFRSF1B, TNFSF13B, TNKS2, TOMM22, TOX4, TP53INP1, TPD52, TPI1, TPPP3, TPR, TPST1, TRA2B, TRAK1, TRAM1, TRAM2, TRAPPC6B, TRAPPC8, TRIOBP, TRPC4AP, TSC22D3, TSPAN14, TSPAN2, TTC13, TUBA4A,
TUBB, TUT4, TXN, TXNDC15, TXNIP, TXNRD1, TYROBP, UBA1, UBA3, UBAP2, UBAP2L, UBASH3B, UBB, UBD, UBE2J1, UBE2K, UBE2L3, UBE2W, UBE4A, UBN2, UBR4, UBXN1, UCHL3, UCHL5, UCP2,
UGGT1, UGP2, UPP1, UQCRC2, UQCRFS1, USF1, USO1, USP15, USP22, USP24, USP25, USP32, USP4, USP7, USP9X, UTRN, UVRAG, VAC14, VAMP7, VAPB, VCP, VDAC2, VDAC3, VKORC1L1, VPS26A,
VPS29, VPS35, VPS36, VPS4B, WAC, WASF2, WASHC5, WBP1L, WDR82, WIPF1, WNK1, WSB1, XPC, XPO1, XPO6, XPR1, YBX3, YEATS2, YIPF3, YPEL5, YWHAG, YWHAH, YWHAQ, YWHAZ, ZAR1,
ZBTB17, ZBTB38, ZC3H13, ZC3H7A, ZC3HAV1, ZCCHC2, ZDHHC20, ZDHHC3, ZDHHC6, ZEB2, ZFAND3, ZFHX3, ZFP36L2, ZMAT2, ZNF207, ZNF652, ZNF706, ZNF800, ZNRF2, ZZEF1

Genes annotated directly: confidence 3, Array (115):
- TLR2 (toll like receptor 2)
- RAB10 (RAB10, member RAS oncogene family)
- NPL (N-acetylneuraminate pyruvate lyase)
- PPARG (peroxisome proliferator activated receptor gamma)
- CSTB (cystatin B)
- ANXA2 (annexin A2)
- FTL (ferritin light chain)
- VIM (vimentin)
- EEF1A1 (eukaryotic translation elongation factor 1 alpha 1)
- VSIG4 (V-set and immunoglobulin domain containing 4)
- HLA-DRA
- MUC13 (mucin 13, cell surface associated)
- GET4 (guided entry of tail-anchored proteins factor 4)
- PTMA (prothymosin alpha)
- HIF1A (hypoxia inducible factor 1 subunit alpha)
- CD84 (CD84 molecule)
- MRC1 (mannose receptor C-type 1)
- SDCBP (syndecan binding protein)
- FCN2 (ficolin 2)
- CFL1 (cofilin 1)
- CSF3R (colony stimulating factor 3 receptor)
- PLXNC1 (plexin C1)
- GNAS (GNAS complex locus)
- GPM6B (glycoprotein M6B)
- SLC31A1 (solute carrier family 31 member 1)
- PGK1 (phosphoglycerate kinase 1)
- PPT1 (palmitoyl-protein thioesterase 1)
- MSN (moesin)
- GRN (granulin precursor)
- SRGN (serglycin)
- SDHB (succinate dehydrogenase complex iron sulfur subunit B)
- RPL4 (ribosomal protein L4)
- ATP5MC1 (ATP synthase membrane subunit c locus 1)
- YWHAB (tyrosine 3-monooxygenase/tryptophan 5-monooxygenase activation protein beta)
- GAPDH (glyceraldehyde-3-phosphate dehydrogenase)
- COX1 (cytochrome c oxidase subunit I)
- LPCAT3 (lysophosphatidylcholine acyltransferase 3)
- LGALS3 (galectin 3)
- NFAT5 (nuclear factor of activated T cells 5)
- CTSH (cathepsin H)
- TMBIM6 (transmembrane BAX inhibitor motif containing 6)
- SEL1L (SEL1L adaptor subunit of ERAD E3 ubiquitin ligase)
- ENPP1 (ectonucleotide pyrophosphatase/phosphodiesterase 1)
- ND4 (NADH dehydrogenase subunit 4)
- C3 (complement C3)
- ND5 (NADH dehydrogenase subunit 5)
- CALM1 (calmodulin 1)
- SLC2A3 (solute carrier family 2 member 3)
- A0A286ZUD7_PIG
- SLA-DQA (swine leukocyte antigen complex, class II, DQ alpha)
- DUOX2 (dual oxidase 2)
- COX3 (cytochrome c oxidase subunit III)
- ITM2B (integral membrane protein 2B)
- GPI (glucose-6-phosphate isomerase)
- B2M (beta-2-microglobulin)
- DDX39B (DExD-box helicase 39B)
- LYZ (lysozyme)
- PSAP (prosaposin)
- CIDEC (cell death inducing DFFA like effector c)
- JAK1 (Janus kinase 1)
- CYBB (cytochrome b-245 beta chain)
- NAAA (N-acylethanolamine acid amidase)
- SON (SON DNA and RNA binding protein)
- CD47 (CD47 molecule)
- ARPC2 (actin related protein 2/3 complex subunit 2)
- CD9 (CD9 molecule)
- ND2 (NADH dehydrogenase subunit 2)
- RPS3 (ribosomal protein S3)
- SLA-DMA (swine leukocyte antigen complex, class II, DM alpha)
- ANXA5 (annexin A5)
- ND1 (NADH dehydrogenase subunit 1)
- SLC25A5 (solute carrier family 25 member 5)
- C1QB (complement C1q B chain)
- TLR3 (toll like receptor 3)
- EIF4H (eukaryotic translation initiation factor 4H)
- COX2 (cytochrome c oxidase subunit II)
- ATP6 (ATP synthase F0 subunit 6)
- APP (amyloid beta precursor protein)
- SLA-DRB1 (swine leukocyte antigen complex, class II, DR beta 1)
- TLR4 (toll like receptor 4)
- SSR2 (signal sequence receptor subunit 2)
- CD53 (CD53 molecule)
- HIPK1 (homeodomain interacting protein kinase 1)
- LGMN (legumain)
- TMSB4X (thymosin beta 4 X-linked)
- CYTB (cytochrome b)
- CYP7A1 (cytochrome P450 family 7 subfamily A member 1)
- ANXA4 (annexin A4)
- PAK2 (p21 (RAC1) activated kinase 2)
- SLA-DQB1 (swine leukocyte antigen complex, class II, DQ beta 1)
- CLEC7A (C-type lectin domain containing 7A)
- DOCK8 (dedicator of cytokinesis 8)
- SLA-2 (swine leukocyte antigen complex, class I, member 2)
- DUSP1 (dual specificity phosphatase 1)
- BTC (betacellulin)
- TMSB10 (thymosin beta 10)
- ACTB (actin beta)
- ARRB2 (arrestin beta 2)
- SLC7A7 (solute carrier family 7 member 7)
- ssc-miR-10a-5p
- FKBP1A (FKBP prolyl isomerase 1A)
- MDH2 (malate dehydrogenase 2)
- RPS4X (ribosomal protein S4 X-linked)
- JCHAIN (joining chain of multimeric IgA and IgM)
- TRIP12 (thyroid hormone receptor interactor 12)
- GNA13 (G protein subunit alpha 13)
- LAMP2 (lysosomal associated membrane protein 2)
- TMEM59 (transmembrane protein 59)
- ACTR2 (actin related protein 2)
- AGPS (alkylglycerone phosphate synthase)
- ITGB2 (integrin subunit beta 2)
- HSPA8 (heat shock protein family A (Hsp70) member 8)
- PTPRC (protein tyrosine phosphatase receptor type C)
- LCP1 (lymphocyte cytosolic protein 1)
- BAG6 (BAG cochaperone 6)

Identifier: BTO:0000802
Parent terms: is a macrophage
